Transcription factor: ZNF746 (zinc finger protein 746)
Species: Homo sapiens
Database: ChEA3 tissue library, liver
Content: genes co-expressed with the factor in samples of this tissue

Co-expressed genes (300):
ZNF777, ZNF282, MAFG, SCAF1, ZNF142, INTS1, HCFC1, DHX30, MAP3K3, BICRA, NOL6, DDX54, NDOR1, FBXL18, MAP7D1, SETD1B, USP19, GATAD2A, PRDM15, NCKAP5L, MAP3K10, GMEB2, SETD1A, BRPF1, POLR2A,
AP5Z1, POLR1A, ZNF646, RPTOR, CACTIN, TSC22D4, EVI5L, ZNF865, PPP6R1, EHMT1, MLLT1, HMGXB3, PRRC2A, UBN1, SUPT6H, RP11-958N24.1, NPLOC4, PHRF1, NCOR2, PCNT, PLEKHM2, SMCR8, NOM1, PKD1P6, PLEC,
ZNF628, MYBBP1A, FOXK1, FBRSL1, DMWD, UNKL, DGKZ, WNK1, ZC3H18, DHX37, DHX34, PAXIP1, DUSP8P5, INCENP, MAP2K7, AMBRA1, ABHD16B, FBRS, MED12, EIF4G1, SBF1, ZNF335, TLE3, GCN1, LTB4R2,
CHD8, GAS2L1, PCNX3, PKD1P1, MAP1S, TRAPPC12, IRAK1, CTDP1, YBX1P4, FXR2, UTP20, RAVER1, PDXK, PIP5K1C, SEC16A, SRCAP, WIZ, PLEKHH3, LARP1, ZNF598, EID3, NACC2, BRF1, NOTCH1, VPS18,
TNRC18, PKD1, SF3A1, RFX1, NUP214, SAP130, APC2, KLHL21, NUTM2G, PUM1, SAMD4B, KIAA0930, KMT2D, PTPN23, TMEM250, TRIM28, CENPB, SNAPC4, TTC7A, DHX8, GRIN2C, RAB35, TFAP4, NACC1, LRCH4,
DROSHA, ZNF707, MYO19, TBC1D10B, IPO13, WDR4, MED24, TAF6, BAG3, UPF1, BORCS8-MEF2B, RECQL4, AP5B1, RNF31, ZNF213, FANCE, G6PD, URB2, AP1B1, FBXL14, ZC3H4, ZBTB7A, TRAPPC14, ZBTB17, SART1,
CAMSAP1, RP11-385D13.1, SPEN, LETM1, NOC2L, MED25, RNF216, OGDH, CCDC9, MAU2, CLCN7, TLNRD1, RP11-106M3.5, RTEL1, PPAN-P2RY11, SZT2, TRAPPC10, SYMPK, SMARCA4, PTBP1, ZSCAN25, DCAF15, INPP5E, VARS1, IKBKGP1,
CTD-2135J3.4, SLC41A1, ATP13A1, CCDC97, DOT1L, ZNF398, CIC, MARK2, CAPN15, CEP85, AGAP3, CHERP, TRPM2, CHAF1A, ARID1A, NELFB, METTL13, RBM15B, TMEM201, SLC12A9, RRP1B, ANKRD13B, CAD, SLC7A5P2, CIZ1,
SLC43A2, PRRC2B, NUMBL, SFSWAP, THRA, PFAS, ELL, HDAC4, RAPGEF1, ARHGAP39, AREL1, LONP1, TCOF1, SENP3, POLD1, IPO4, GRK6, BRD4, U2AF2, TRRAP, URB1, IP6K1, ABCF2, ZNF787, RP5-1022E24.6,
PRR25, POM121, NUP188, XRCC3, RABL6, XPO6, CREBBP, PLEKHM1P1, HNRNPUL1, TOP3A, ZNF609, CRTC1, CABIN1, ZFYVE26, DDX51, SBNO2, AP2A1, CC2D1B, TNK2, ABCB8, RNF40, C19orf47, KLHL17, MAP3K6, SH2B2,
HSD17B1, BAG6, ATRIP, GOLGA2P4, TAOK2, HSD17B1P1, RBM14, ZYX, AGAP2, CARD9, MAML1, RP11-443P15.2, EP300, B3GALNT2, MTOR, RRP12, STRN4, PGAM5, ANAPC2, TACR1, FOXK2, ULK1, DCAF1, PITPNM1, CLEC16A,
QSOX2, PPP1R37, UBE2O, NCDN, RP11-192H23.4, GTF3C1, DNMT1, MED26, SNAPC2, INO80, EIF3B, PROSER3, LMNA, GAK, NLGN3, POM121C, CELSR3, PNPLA6, FBF1, SF3A2, GJD3, PRR12, RPS6KA4, TSSK5P, RP11-1212A22.1
